Organism: Homo sapiens
Source: ChEA3, ARCHS4 co-expression library
Content: the 300 genes whose expression follows the factor's most closely across public RNA-seq samples

Co-expressed genes (300):
GRHL2, XBP1, SPDEF, ZNF217, ESRP2, GATA3, SPTSSB, EPN3, CDH1, CYB561, PPM1D, MLPH, NHSL3, STARD10, TRIM37, KRT8, HID1, SACK1H, SMARCD2, NKX3-1, RPS6KB1, STEAP2, CDC42BPG, BCAS3, KLK2,
AR, ERBB3, RBBP8NL, PSMD6, AKT1, KRT19, ESR1, CANT1, SLC39A6, TMPRSS2, CSDE1, SLC9A2, FOLH1, ZNF664, ERGIC1, LLGL2, USP32, MYO5C, HOXC13, CREB3L4, CELSR1, NCOA3, KRT80, CERS2, GSE1,
SSH3, BCAM, KRT18, EEF1A2, IQANK1, JPT2, SEC16A, SLC45A3, CACNG4, GREB1, ZBTB42, INHBB, LRATD2, GFRA1, SH3GLB2, PTPRF, HSPB1, APPBP2, STC2, BRIP1, FKBP4, SREBF1, RAB25, EHF, ATP2C2,
CORO1B, RAB1B, KLK4, AP1M2, CELSR2, CACNA1H, ALDH3B2, ESRP1, TJP3, PRAC1, TMEM64, CLDN3, CDS1, SEMA3C, RAD23B, TRPS1, SPON2, ST14, TBC1D9, PRMT6, ZNF512B, IRS1, SULF2, TMEM184A, CDC50B,
JUP, ACACA, CLTC, SLC44A4, SLC25A10, CASZ1, PAK4, HEATR6, PROM2, PPDPF, MAL2, TMC4, PCNX3, CGN, SOWAHB, SHROOM3, SPINT1, TTC6, ABHD2, FASN, MARK2, BMP7, AGR2, SLC2A4RG, TBX3,
CBX4, KLK3, IRX5, ARFGEF3, GOLGA2P7, CCDC78, CMTM4, TSPAN13, G6PD, KCTD3, TSPAN15, SORD, NUMA1, IGSF3, CCDC85C, DDR1, ACP3, WWC1, FAM120A, ENSA, TSKU, NHERF1, EMP2, TTC39A, PKP3,
SAPCD2, IRX3, VANGL1, HIPK1, HOXB13, BLTP2, CNOT12, NHERF2, ELMO3, PTPA, ARHGAP39, CPT1A, FXYD3, SMIM14, PPP1R3D, CAMSAP3, TRAF4, PIEZO1, EPS8L2, LSR, MAZ, PRLR, MYH14, ARHGEF16, PLXNB2,
TM7SF2, VMP1, EVPL, RHOB, AP1S1, MUC1, BICDL2, EIF4G1, TSPAN1, SPATA20, ADAM15, MSX2, RHPN1, BCL9L, ZNF703, PMEPA1, APH1A, RAI1, CDC42BPB, CLDN7, H2AJ, DOK7, PARD6B, HDLBP, NETO1,
NET1, SYTL2, MYO6, VAPB, ADGRG6, TPD52L1, CEP170B, SELENBP1, GNPNAT1, RHOD, PLEKHS1, SEMA3F, GALNT3, GIPC1, ADCY6, TBC1D9B, HOMER2, NRAS, SCUBE2, NECTIN2, EPPK1, TFAP2C, GRINA, ARHGAP35, DLG5,
CENPB, TMEM132A, GOLM1, EPHX1, HDGF, F11R, ANXA9, FOXJ1, PPP1R16A, REPIN1, RGL2, CAPN9, GNB2, CTNND1, EEIG1, LRP5, ELF3, SPINT2, DYNLL2, VPS37C, PAX9, DEGS2, LRRC46, ATP8B1, SYT7,
ARF3, MCCC2, AZGP1, WDR38, ARRDC1, VWA1, DKK1, SACK1B, CHD6, EPHB4, STEAP1, DLG3, HACD2, TRIM33, SCRIB, SPTBN2, N4BP3, ERMP1, ABCC11, CUEDC1, BAIAP2L1, RHBDF1, HOXC11, ACSL3, FLNB,
PRR15, AMACR, SLC22A23, UGDH, NR2F2, PRR15L, SLC29A2, GJD3, MSMB, TRPM8, GPR107, GAS2L2, TRAF7, ENTPD2, MAPK15, P4HB, BAMBI, RHPN2, GTF3C1, GSR, DCLRE1B, LMX1B, ID1, NACC1, ZBTB7B

Transcription factor: FOXA1 (forkhead box A1)
